Organism: Escherichia coli K-12
Source: Gene Ontology annotations
Aspect: molecular function
Evidence codes: EXP inferred from experiment; IBA biological aspect of ancestor; IDA direct assay; IEA electronic annotation

Genes annotated directly (3):
- yhbO (protein/nucleic acid deglycase 2): enables, IDA PMID:26678554; IBA
- yajL (protein/nucleic acid deglycase 3): enables, IBA
- hchA (protein/nucleic acid deglycase 1): enables, IDA PMID:21696459; EXP PMID:7848303; IEA; IBA

GO term: glyoxalase III activity
Catalysis of the reaction: methylglyoxal + H2O = D-lactate.
Identifier: GO:0019172
Synonyms: (R)-lactate hydro-lyase; D-lactate dehydratase
Parent terms: is a hydro-lyase activity
